Set: GOBP_REGULATION_OF_CATECHOLAMINE_METABOLIC_PROCESS
Species: Homo sapiens
Database: MSigDB 2026.2.Hs, GO biological process
Description: regulation of catecholamine metabolic process
Exact source: GO:0042069

Members (14):
ABAT, PRKN, ITGAM, VPS35, DRD4, TACR3, PARK7, HPRT1, NPY, NT5DC2, SNCA, HTR1A, CHRNB2, ITGB2
